Disease: Fanconi anemia complementation group V
Species: Xenopus laevis
Database: Alliance of Genome Resources disease annotations
Description: A Fanconi anemia that has material basis in homozygous mutation in the MAD2L2 gene on chromosome 1p36.
Identifier: DOID:0111080
Synonyms: Fanconi anemia of complementation group V; FANCV; MAD2L2-RELATED CONDITION
Parent terms: is a autosomal recessive disease; is a Fanconi anemia
Evidence codes: IEA electronic annotation

Associated genes (1):
- mad2l2.S (mitotic arrest deficient 2 like 2 S homeolog): implicated via orthology, IEA based on MAD2L2 (Hsa)
